hepatic stellate cell activation (GO:0035733)
Mus musculus, miEAA, GO Annotations indirect mature

microRNAs (16):
mmu-miR-466f-3p mmu-miR-1a-3p mmu-miR-329-3p mmu-miR-466m-3p mmu-miR-362-3p mmu-miR-466q mmu-miR-344-3p mmu-miR-467f mmu-miR-466o-3p mmu-miR-1192 mmu-miR-155-5p mmu-miR-495-3p mmu-miR-205-5p mmu-miR-709 mmu-miR-669c-3p mmu-miR-669f-3p
